GO term: protein-N-terminal amino-acid acetyltransferase activity
Species: Homo sapiens
Database: Gene Ontology annotations
Description: Catalysis of the reaction: acetyl-CoA + an N-terminal L-alpha-aminoacyl-[protein] = CoA + H+ + N-terminal Nalpha-acetyl-L-alpha-aminoacyl-[protein].
Identifier: GO:0004596
Synonyms: acetyl-CoA:peptide alpha-N-acetyltransferase activity; acetyl-CoA:peptide nalpha-acetyltransferase activity; nalpha-acetyltransferase activity; peptide alpha-N-acetyltransferase activity; protein N-terminal acetyltransferase activity
Parent terms: is a protein N-acetyltransferase activity
Child terms with annotated genes: protein-N-terminal-alanine acetyltransferase activity (2); protein N-terminal-methionine acetyltransferase activity (4); tubulin N-terminal-methionine acetyltransferase activity (1); protein N-terminal-serine acetyltransferase activity (3)
Aspect: molecular function
Evidence codes: IBA biological aspect of ancestor; IDA direct assay; IEA electronic annotation; IMP mutant phenotype; NAS non-traceable author statement

Genes annotated directly (7):
- NAA50 (N-alpha-acetyltransferase 50, NatE catalytic subunit): enables, IDA (part of post-translational protein modification) PMID:16507339; IDA PMID:17502424; IDA PMID:21900231; IDA PMID:22311970; 3 more
- NAA10 (N-alpha-acetyltransferase 10, NatA catalytic subunit): contributes to, IDA PMID:19480662 | enables, IDA PMID:25489052; IEA; IBA
- NAA11 (N-alpha-acetyltransferase 11, NatA catalytic subunit): enables, IDA PMID:16638120; IEA; IBA
- NAA20 (N-alpha-acetyltransferase 20, NatB catalytic subunit): enables, IBA
- NAA30 (N-alpha-acetyltransferase 30, NatC catalytic subunit): enables, IDA PMID:19398576; IDA PMID:37891180; IEA; IBA
- NAA80 (N-alpha-acetyltransferase 80, NatH catalytic subunit): enables, IDA PMID:29581253; IDA PMID:29581307; IDA PMID:30028079; IBA; 1 more
- NAA60 (N-alpha-acetyltransferase 60, NatF catalytic subunit): enables, IDA PMID:21750686; IDA PMID:21981917; IDA PMID:25732826; IDA PMID:27320834; 3 more

Complexes and other annotated entities (6):
- NatA N-alpha-acetyltransferase complex, NAA11-NAA16 variant: enables, NAS PMID:16638120
- NatA N-alpha-acetyltransferase complex, NAA11-NAA15 variant: enables, NAS PMID:16638120
- NatA N-alpha-acetyltransferase complex, NAA10-NAA15 variant: enables, IDA PMID:15496142
- NatC N-alpha-acetyltransferase complex: enables, NAS PMID:19398576
- NatB N-alpha-acetyltransferase complex: enables, IDA PMID:18570629
- NatA N-alpha-acetyltransferase complex, NAA10-NAA16 variant: enables, IDA PMID:19480662

Further genes annotated to more specific terms (2):
- NAA40 (N-alpha-acetyltransferase 40, NatD catalytic subunit)
- NAT9 (N-acetyltransferase 9)
